Organism: Rattus norvegicus
Source: Rat Genome Database disease ontology annotations
Evidence codes: ISO sequence orthology; ISS sequence or structural similarity

Genes annotated directly (1):
- Ikbkb (inhibitor of nuclear factor kappa B kinase subunit beta): ISO from OMIM; ISO from ClinVar PMID:24369075; ISS from MouseDO

Disease: immunodeficiency 15A
A combined T cell and B cell immunodeficiency characterized by immune dysregulation, combined T and B cell deficiency, inflammation, and epithelial defects that has material basis in heterozygous missense mutation in the IKBKB gene on chromosome 8p11.21.
Identifier: DOID:0111960
Synonyms: IMD15A
Parent terms: is a autosomal dominant disease; is a combined T cell and B cell immunodeficiency; is a IMMUNODEFICIENCY 15
